# plasma membrane

Organism: Candida tropicalis MYA-3404
Source: Gene Ontology annotations
Aspect: cellular component
Evidence codes: IEA electronic annotation

The membrane surrounding a cell that separates the cell from its external environment. It consists of a phospholipid bilayer and associated proteins.

Genes annotated directly: located in, IEA (272):
ADH1, AFG3, AGC1, ALI1, ALO1, AOX2, ATP1, ATP17, ATP19, ATP2, ATP20, ATP3, ATP4, ATP7, BIG1, BMH1, BNA4, CAN1, CBR1, CCC1, CDC19, CDC48, CDR4, CEF3, CHO2,
CNH1, CNT, COX11, COX13, COX15, COX4, COX5, COX6, COX7, COX8, COX9, CRC1, CRH11, CRP1, CSH3, CSP37, CTP1, CTR1, CTRG_00002, CTRG_00372, CTRG_00444, CTRG_00456, CTRG_00572, CTRG_00745, CTRG_00757,
CTRG_00805, CTRG_00918, CTRG_00947, CTRG_01092, CTRG_01110, CTRG_01139, CTRG_01160, CTRG_01165, CTRG_01263, CTRG_01377, CTRG_01380, CTRG_01390, CTRG_01541, CTRG_01589, CTRG_01700, CTRG_01819, CTRG_01910, CTRG_01979, CTRG_02122, CTRG_02336, CTRG_02372, CTRG_02400, CTRG_02462, CTRG_02561, CTRG_02603,
CTRG_02606, CTRG_02664, CTRG_02848, CTRG_02946, CTRG_02995, CTRG_02996, CTRG_03037, CTRG_03194, CTRG_03204, CTRG_03413, CTRG_03591, CTRG_03760, CTRG_03777, CTRG_03909, CTRG_04031, CTRG_04139, CTRG_04295, CTRG_04314, CTRG_04345, CTRG_04402, CTRG_04446, CTRG_04581, CTRG_04646, CTRG_04661, CTRG_04668,
CTRG_04772, CTRG_04928, CTRG_04948, CTRG_04985, CTRG_05027, CTRG_05077, CTRG_05269, CTRG_05336, CTRG_05434, CTRG_05464, CTRG_05485, CTRG_05659, CTRG_05775, CTRG_05790, CTRG_05792, CTRG_05951, CYT1, DFG16, DFG5, DFI1, DPM1, ECM331, EFT2, ELF1, EMP24,
ENO1, ERG1, ERG11, ERG251, ERG3, ERG5, ERG6, ERG9, ERV25, ERV29, EXG2, FBA1, FESUR1, FRP3, FTR1, GAP4, GEF2, GPR1, HGT12, HGT19, HGT2, HGT7, HMG1, HMX1, HSP30,
HSP70, HSP90, IFF11, INP51, JEN1, JEN2, LSP1, MDL2, MDR1, MEP1, MEP2, MIR1, MNT1, MRS4, MRS7, MSS4, MTS1, NCE102, NDE1, NDH51, NGT1, NUC2, OST1, PAM17, PDC11,
PET100, PET9, PFY1, PGA4, PGA52, PGA53, PGK1, PHB2, PHM7, PHO88, PHR1, PHR2, PLB3, PMA1, PMT1, PMT2, PMT4, PMT5, POM152, POR1, PST1, PST2, QCR2, QCR7, QCR8,
QCR9, QDR1, RAC1, RAS1, RAX2, RBT5, RCH1, RHD3, RHO1, RHO3, RIM2, RIP1, ROA1, RSP5, RSR1, RTA2, RTA3, SAM2, SAM50, SAP10, SAP9, SCO1, SEC26, SEC4, SEC61,
SEC62, SFC1, SHY1, SIT1, SLC1, SLK19, SMF3, SNL1, SNQ2, SPC2, SSA2, SSB1, SSC1, SSH1, SSR1, STE24, STT3, STT4, SUR7, TDH3, TIM21, TIM22, TIM23, TIM44, TIM50,
TKL1, TNA1, TOM20, TOM22, TOM40, TOM70, TPO3, TPO4, UBI4, UGP1, UTR2, VAN1, VMA2, VMA5, VPH1, WBP1, WH11, YCK2, YCP4, YHM1, YHM2, YPT1

Further genes annotated to more specific terms (8):
APM4, CAG1, CHC1, CLC1, CTRG_01690, FIG1, FMP45, STE18

Identifier: GO:0005886
Synonyms: cell membrane; cellular membrane; cytoplasmic membrane; plasmalemma
Parent terms: is a membrane; part of cell periphery
Child terms with annotated genes: external side of plasma membrane (1); cytoplasmic side of plasma membrane (3); extrinsic component of plasma membrane (2); cellular bud membrane (2); plasma membrane region (4); plasma membrane protein complex (5)
